Disease: autosomal recessive nonsyndromic deafness 7
Species: Rattus norvegicus
Database: Alliance of Genome Resources disease annotations
Description: An autosomal recessive nonsyndromic deafness that is characterized by prelingual onset with severe to profound, stable hearing loss and has material basis in mutation in the TMC1 gene on chromosome 9q21.
Identifier: DOID:0110520
Synonyms: autosomal recessive deafness 11; autosomal recessive deafness 7; AUTOSOMAL RECESSIVE NONSYNDROMIC HEARING LOSS 7; DFNB11; DFNB7
Parent terms: is a autosomal recessive nonsyndromic deafness
Evidence codes: IEA electronic annotation

Associated genes (1):
- Tmc1 (transmembrane channel-like 1): implicated via orthology, IEA based on TMC1 (Hsa), Tmc1 (Mmu)
